Organism: Homo sapiens
Source: Harmonizome dataset TargetScan Predicted Conserved microRNA Targets
Set type: microRNA
Association: target gene-microRNA associations predicted using conserved miRNA seed sequences
Measurement: association by computational motif search

Genes (222):
TGFA DNAH6 ELMOD2 ZBTB24 SLC45A3 RABL3 MAGI2 ELK4 TSLIG3A TMEM184B RIMBP2 RPS6KA6 SRPRA EGR3 GLS STMN2 SLC35F6 COX15 MAEA NPTN ZNF395 CMPK1 AFF4 SLC25A30 ZMAT4
DPY19L1 UPF1 ZZZ3 VCAM1 NRN1 ZNF579 SPTLC1 ZNF385A RIC8B SEMA5A MSRB3 CABP4 ATP1B1 NRP2 LATS2 MYH10 STC1 LEMD3 SPAG9 UCMA MSH3 MMGT1 SOS1 SNCA TPM3
WDFY1 CRY2 TBX15 RAB15 CRHR1 REPS2 EWSR1 LZTS3 SRSF2 BDH2 DUSP6 GRIN3A TTC17 NOL4L ZFHX3 INO80 H3-3B PBX1 EIF5 FHDC1 LUC7L2 CDH13 TGIF2 NUDT21 UBE2L3
SSR1 MAPK9 DCUN1D3 MINK1 PNOC LCOR PTPN5 TNS2 ATXN7L1 PIGU PSD2 C21orf91 NCALD GPR153 AHCYL1 GPM6A ATP6V0A2 MEX3B PTPRN SURF4 TMEM266 RETREG3 TSPYL2 TRAPPC2 USP27X
IPO5 FBXW11 NABP2 RBM20 ENGASE BNIP2 USP7 DOCK3 SYDE1 RCC2 PLCXD3 RTL3 STUB1 PHKB MAP3K20 EIF5A2 CACNG2 SLC2A13 GPR85 NFASC ZNF566 GUCA1B CELF6 ASB4 KDM5B
INSIG1 ANKRD17 TTPA GPT2 ELAVL3 GAB1 LDLRAD4 AEBP2 EPB41L1 ATXN7L3B CNOT6L URM1 LHX1 PCLO AJAP1 TMEM121B SPCS3 UBR5 PATJ KIF1C CNOT2 KCNG3 NAV3 NDST1 ACVR1B
SV2B ANKRD52 NRG3 MARCKS C16orf82 RBM23 MAP4 ZXDB EML6 HS2ST1 LMLN CAVIN1 APBA1 HNRNPA3 GPATCH8 LRATD2 DPYSL3 RORA DUSP8 TRAM2 LSAMP ADAMTS2 HTT RAD18 FKBP4
ERLIN1 NFIA BCAP29 NOVA1 ZNF831 GABRB2 C8orf82 MEGF9 CNNM3 MXD4 JMY PPARGC1B GGCX ARHGAP31 SRF MYO1D FUT1 SH3TC2 EAF1 SCN1A PRTG SCN2A LIN28A PTPRO VAPA
ADCYAP1R1 PLA2G12A DCC SYT11 PTGFRN YIPF6 CHURC1 GSK3B KCTD12 RAPGEF3 ELFN2 FAT3 TRIM67 FBXO33 ONECUT2 GPC6 CCDC93 CACNA1C NXPH3 SGPL1 PLEKHA8 HUNK

Gene list: hsa-miR-1178
microRNA 1178. microRNAs (miRNAs) are short (20-24 nt) non-coding RNAs that are involved in post-transcriptional regulation of gene expression in multicellular organisms by affecting both the stability and translation of mRNAs. miRNAs are transcribed by RNA polymerase II as part of capped and polyadenylated primary transcripts (pri-miRNAs) that can be either protein-coding or non-coding. The primary transcript is cleaved by the Drosha ribonuclease III enzyme to produce an approximately 70-nt stem-loop precursor miRNA (pre-miRNA), which is further cleaved by the cytoplasmic Dicer ribonuclease to generate the mature miRNA and antisense miRNA star (miRNA*) products. The mature miRNA is incorporated into a RNA-induced silencing complex (RISC), which recognizes target mRNAs through imperfect base pairing with the miRNA and most commonly results in translational inhibition or destabilization of the target mRNA. The RefSeq represents the predicted microRNA stem-loop. [provided by RefSeq, Sep 2009] (NCBI Entrez Gene Database, 100302274)
Link: http://www.targetscan.org/cgi-bin/targetscan/vert_70/targetscan.cgi?mirg=hsa-miR-1178
